Organism: Homo sapiens
Source: TFLink, small- and large-scale evidence (part 1 of 5)

Targets (15730):
A1BG, A2M, A4GALT, A4GNT, AAAS, AACS, AADAT, AAGAB, AAK1, AAMDC, AAMP, AANAT, AAR2, AARD, AARS1, AARS2, AARSD1, AASDH, AASDHPPT, AATF, ABAT, ABCA1, ABCA13, ABCA2, ABCA3,
ABCA4, ABCA5, ABCA7, ABCA8, ABCB10, ABCB4, ABCB5, ABCB6, ABCB7, ABCB8, ABCB9, ABCC1, ABCC10, ABCC11, ABCC12, ABCC2, ABCC3, ABCC4, ABCC5, ABCC6, ABCC8, ABCC9, ABCD1, ABCD2, ABCD3,
ABCD4, ABCE1, ABCF1, ABCF2, ABCF3, ABCG1, ABCG2, ABCG4, ABCG8, ABHD1, ABHD10, ABHD11, ABHD12, ABHD12B, ABHD13, ABHD14A, ABHD14A-ACY1, ABHD14B, ABHD15, ABHD16A, ABHD17A, ABHD17B, ABHD17C, ABHD18, ABHD2,
ABHD3, ABHD4, ABHD5, ABHD6, ABHD8, ABI1, ABI2, ABI3, ABITRAM, ABL1, ABL2, ABLIM1, ABLIM2, ABLIM3, ABR, ABRA, ABRACL, ABRAXAS1, ABRAXAS2, ABT1, ABTB1, ABTB2, ABTB3, ACAA1, ACAA2,
ACACA, ACACB, ACAD10, ACAD11, ACAD8, ACAD9, ACADL, ACADM, ACADS, ACADSB, ACADVL, ACAN, ACAP1, ACAP2, ACAP3, ACAT1, ACAT2, ACBD3, ACBD4, ACBD5, ACBD6, ACBD7, ACCS, ACD, ACE,
ACE2, ACER1, ACER2, ACER3, ACHE, ACIN1, ACKR2, ACKR3, ACKR5, ACLY, ACO1, ACO2, ACOT1, ACOT11, ACOT12, ACOT13, ACOT2, ACOT4, ACOT7, ACOT8, ACOT9, ACOX1, ACOX2, ACOX3, ACOXL,
ACP1, ACP2, ACP3, ACP4, ACP5, ACP6, ACP7, ACRBP, ACSBG1, ACSBG2, ACSF2, ACSF3, ACSL1, ACSL3, ACSL4, ACSL5, ACSM3, ACSS1, ACSS2, ACSS3, ACTA1, ACTA2, ACTB, ACTBL2, ACTG1,
ACTG2, ACTL10, ACTL6A, ACTL6B, ACTL8, ACTMAP, ACTN1, ACTN2, ACTN3, ACTN4, ACTR10, ACTR1A, ACTR1B, ACTR2, ACTR3, ACTR3B, ACTR3C, ACTR5, ACTR6, ACTR8, ACTRT3, ACVR1, ACVR1B, ACVR1C, ACVR2A,
ACVR2B, ACVRL1, ACY1, ACY3, ACYP1, ACYP2, ADA, ADAD1, ADAD2, ADAM10, ADAM11, ADAM12, ADAM15, ADAM17, ADAM18, ADAM19, ADAM2, ADAM22, ADAM23, ADAM28, ADAM29, ADAM30, ADAM32, ADAM8, ADAM9,
ADAMTS1, ADAMTS10, ADAMTS12, ADAMTS13, ADAMTS14, ADAMTS15, ADAMTS16, ADAMTS17, ADAMTS18, ADAMTS19, ADAMTS2, ADAMTS20, ADAMTS3, ADAMTS4, ADAMTS5, ADAMTS6, ADAMTS7, ADAMTS9, ADAMTSL1, ADAMTSL2, ADAMTSL3, ADAMTSL4, ADAMTSL5, ADAP1, ADAP2,
ADAR, ADARB1, ADARB2, ADAT1, ADAT2, ADAT3, ADCK1, ADCK2, ADCK5, ADCY1, ADCY2, ADCY3, ADCY4, ADCY5, ADCY6, ADCY7, ADCY8, ADCY9, ADCYAP1, ADCYAP1R1, ADD1, ADD2, ADD3, ADGRA1, ADGRA2,
ADGRA3, ADGRB1, ADGRB2, ADGRB3, ADGRD1, ADGRD2, ADGRE2, ADGRE3, ADGRE5, ADGRF1, ADGRF2P, ADGRF3, ADGRG1, ADGRG2, ADGRG3, ADGRG4, ADGRG5, ADGRG6, ADGRL1, ADGRL2, ADGRL3, ADGRL4, ADGRV1, ADH4, ADH5,
ADHFE1, ADI1, ADIG, ADIPOR1, ADIPOR2, ADISSP, ADK, ADM, ADM2, ADM5, ADNP, ADNP2, ADO, ADORA1, ADORA2A, ADORA2B, ADORA3, ADPGK, ADPRH, ADPRHL1, ADPRM, ADPRS, ADRA1A, ADRA1B, ADRA1D,
ADRA2A, ADRA2B, ADRA2C, ADRB1, ADRM1, ADSL, ADSS1, ADSS2, ADTRP, AEBP1, AEBP2, AEN, AFAP1, AFAP1L1, AFAP1L2, AFDN, AFF1, AFF3, AFF4, AFG1L, AFG2A, AFG2B, AFG3L2, AFMID, AFTPH,
AGA, AGAP1, AGAP2, AGAP3, AGAP5, AGAP6, AGBL1, AGBL2, AGBL3, AGBL5, AGER, AGFG1, AGFG2, AGGF1, AGK, AGL, AGMO, AGO1, AGO2, AGO3, AGO4, AGPAT1, AGPAT2, AGPAT3, AGPAT4,
AGPAT5, AGPS, AGRN, AGT, AGTPBP1, AGTR1, AGTRAP, AGXT, AHCTF1, AHCY, AHCYL1, AHCYL2, AHDC1, AHI1, AHNAK, AHNAK2, AHR, AHRR, AHSA1, AHSA2P, AICDA, AIDA, AIF1L, AIFM1, AIFM2,
AIFM3, AIG1, AIM2, AIMP1, AIMP2, AIP, AIPL1, AIRIM, AJAP1, AJUBA, AK1, AK2, AK3, AK4, AK5, AK6, AK7, AK8, AK9, AKAP1, AKAP10, AKAP11, AKAP12, AKAP13, AKAP17A,
AKAP19, AKAP3, AKAP5, AKAP6, AKAP7, AKAP8, AKAP8L, AKAP9, AKIP1, AKIRIN1, AKIRIN2, AKNA, AKNAD1, AKR1A1, AKR1B1, AKR1B10, AKR1B15, AKR1D1, AKR1E2, AKR7A2, AKR7L, AKT1, AKT1S1, AKT2, AKT3,
AKTIP, ALAD, ALAS1, ALCAM, ALDH16A1, ALDH18A1, ALDH1A1, ALDH1A2, ALDH1A3, ALDH1B1, ALDH1L1, ALDH1L2, ALDH2, ALDH3A1, ALDH3A2, ALDH3B1, ALDH3B2, ALDH4A1, ALDH5A1, ALDH6A1, ALDH7A1, ALDH9A1, ALDOA, ALDOC, ALG1,
ALG10, ALG10B, ALG11, ALG12, ALG13, ALG14, ALG1L1P, ALG1L2, ALG2, ALG3, ALG5, ALG6, ALG8, ALG9, ALK, ALKAL1, ALKAL2, ALKBH1, ALKBH2, ALKBH3, ALKBH4, ALKBH5, ALKBH6, ALKBH7, ALKBH8,
ALMS1, ALOX12, ALOX12B, ALOX15, ALOX15B, ALOX5, ALOX5AP, ALOXE3, ALPI, ALPK1, ALPK2, ALPK3, ALPL, ALPP, ALS2, ALS2CL, ALX1, ALX4, ALYREF, AMACR, AMBP, AMBRA1, AMD1, AMDHD1, AMDHD2,
AMER1, AMER3, AMFR, AMH, AMIGO1, AMIGO2, AMIGO3, AMMECR1, AMMECR1L, AMN, AMN1, AMOT, AMOTL1, AMOTL2, AMPD2, AMPD3, AMT, AMZ1, AMZ2, ANAPC1, ANAPC10, ANAPC11, ANAPC13, ANAPC15, ANAPC16,
ANAPC2, ANAPC4, ANAPC5, ANAPC7, ANG, ANGEL1, ANGEL2, ANGPT1, ANGPTL2, ANGPTL4, ANGPTL6, ANGPTL8, ANHX, ANK1, ANK2, ANK3, ANKAR, ANKDD1A, ANKEF1, ANKFN1, ANKFY1, ANKH, ANKHD1, ANKHD1-EIF4EBP3, ANKIB1,
ANKLE1, ANKLE2, ANKMY1, ANKMY2, ANKRA2, ANKRD1, ANKRD10, ANKRD11, ANKRD12, ANKRD13A, ANKRD13B, ANKRD13C, ANKRD13C-DT, ANKRD13D, ANKRD16, ANKRD17, ANKRD18A, ANKRD18B, ANKRD2, ANKRD20A3P, ANKRD20A4P, ANKRD20A8P, ANKRD22, ANKRD23, ANKRD24,
ANKRD26, ANKRD27, ANKRD28, ANKRD29, ANKRD30A, ANKRD30BL, ANKRD31, ANKRD33, ANKRD33B, ANKRD34A, ANKRD34B, ANKRD35, ANKRD36, ANKRD36B, ANKRD36C, ANKRD37, ANKRD39, ANKRD40, ANKRD42, ANKRD44, ANKRD45, ANKRD46, ANKRD49, ANKRD50, ANKRD52,
ANKRD53, ANKRD54, ANKRD6, ANKRD60, ANKRD62, ANKRD63, ANKRD7, ANKRD9, ANKS1A, ANKS1B, ANKS3, ANKS6, ANKUB1, ANKZF1, ANLN, ANO1, ANO10, ANO2, ANO3, ANO4, ANO5, ANO6, ANO7, ANO8, ANO9,
ANOS1, ANP32A, ANP32B, ANP32E, ANPEP, ANTKMT, ANTXR1, ANTXR2, ANTXRL, ANXA1, ANXA11, ANXA13, ANXA2, ANXA2R, ANXA3, ANXA4, ANXA5, ANXA6, ANXA7, ANXA8, ANXA8L1, ANXA9, AOC1, AOPEP, AOX1,
AP1AR, AP1B1, AP1G1, AP1G2, AP1M1, AP1M2, AP1S1, AP1S2, AP1S3, AP2A1, AP2A2, AP2B1, AP2M1, AP2S1, AP3B1, AP3B2, AP3D1, AP3M1, AP3M2, AP3S1, AP3S2, AP4B1, AP4E1, AP4M1, AP4S1,
AP5B1, AP5M1, AP5S1, AP5Z1, APAF1, APBA1, APBA2, APBA3, APBB1, APBB1IP, APBB2, APBB3, APC, APC2, APCDD1, APCDD1L, APEH, APEX1, APEX2, APH1A, APH1B, API5, APIP, APLF, APLN,
APLP1, APLP2, APMAP, APOB, APOBEC3A, APOBEC3B, APOBEC3C, APOBEC3D, APOBEC3F, APOBEC3G, APOBEC3H, APOBR, APOC2, APOC3, APOD, APOE, APOH, APOL2, APOL3, APOL4, APOL6, APOLD1, APOM, APOO, APOOL,
APP, APPBP2, APPL1, APPL2, APRT, APTX, AQP11, AQP12B, AQP2, AQP3, AQP4, AQP5, AQP6, AQP7, AQP9, AQR, AR, ARAF, ARAP1, ARAP2, ARAP3, ARB2A, ARC, ARCN1, AREG,
AREL1, ARF1, ARF3, ARF4, ARF5, ARF6, ARFGAP1, ARFGAP2, ARFGAP3, ARFGEF1, ARFGEF2, ARFGEF3, ARFIP1, ARFIP2, ARFRP1, ARG2, ARGLU1, ARHGAP1, ARHGAP10, ARHGAP11A, ARHGAP11B, ARHGAP12, ARHGAP15, ARHGAP17, ARHGAP18,
ARHGAP19, ARHGAP20, ARHGAP21, ARHGAP22, ARHGAP23, ARHGAP24, ARHGAP25, ARHGAP26, ARHGAP27, ARHGAP28, ARHGAP29, ARHGAP30, ARHGAP31, ARHGAP32, ARHGAP33, ARHGAP36, ARHGAP39, ARHGAP4, ARHGAP40, ARHGAP42, ARHGAP44, ARHGAP45, ARHGAP5, ARHGAP6, ARHGAP8,
ARHGAP9, ARHGDIA, ARHGDIB, ARHGDIG, ARHGEF1, ARHGEF10, ARHGEF10L, ARHGEF11, ARHGEF12, ARHGEF15, ARHGEF16, ARHGEF17, ARHGEF18, ARHGEF19, ARHGEF2, ARHGEF25, ARHGEF26, ARHGEF28, ARHGEF3, ARHGEF33, ARHGEF37, ARHGEF38, ARHGEF39, ARHGEF4, ARHGEF40,
ARHGEF6, ARHGEF7, ARHGEF9, ARID1A, ARID1B, ARID2, ARID3A, ARID3B, ARID3C, ARID4A, ARID4B, ARID5A, ARID5B, ARIH1, ARIH2, ARIH2OS, ARK2C, ARK2N, ARL1, ARL10, ARL11, ARL13B, ARL14EP, ARL14EPL, ARL15,
ARL16, ARL17A, ARL2, ARL2-SNX15, ARL2BP, ARL3, ARL4A, ARL4C, ARL4D, ARL5A, ARL5B, ARL5C, ARL6, ARL6IP1, ARL6IP4, ARL6IP5, ARL6IP6, ARL8A, ARL8B, ARMC1, ARMC10, ARMC12, ARMC2, ARMC5, ARMC6,
ARMC7, ARMC8, ARMC9, ARMCX2, ARMCX3, ARMCX4, ARMCX5, ARMCX6, ARMH1, ARMH3, ARMH4, ARNT, ARNT2, ARPC1A, ARPC1B, ARPC2, ARPC3, ARPC4, ARPC4-TTLL3, ARPC5, ARPC5L, ARPIN, ARPIN-AP3S2, ARPP19, ARPP21,
ARRB1, ARRB2, ARRDC1, ARRDC2, ARRDC3, ARRDC4, ARRDC5, ARSA, ARSB, ARSD, ARSF, ARSG, ARSI, ARSJ, ARSK, ART1, ART5, ARTN, ARV1, ARVCF, ARX, AS3MT, ASAH1, ASAH2, ASAH2B,
ASAP1, ASAP2, ASAP3, ASB1, ASB10, ASB13, ASB2, ASB3, ASB5, ASB6, ASB7, ASB8, ASB9, ASCC1, ASCC2, ASCC3, ASCL5, ASDURF, ASF1A, ASF1B, ASGR1, ASH1L, ASH2L, ASIC1, ASIC2,
ASIC3, ASL, ASMTL, ASNS, ASNSD1, ASPA, ASPDH, ASPG, ASPH, ASPHD1, ASPHD2, ASPM, ASPNAT, ASPSCR1, ASRGL1, ASS1, ASTE1, ASTL, ASTN2, ASXL1, ASXL2, ASXL3, ASZ1, ATAD1, ATAD2,
ATAD2B, ATAD3A, ATAD3B, ATAD3C, ATAD5, ATAT1, ATCAY, ATE1, ATF1, ATF2, ATF3, ATF4, ATF5, ATF6, ATF6B, ATF7, ATF7-NPFF, ATF7IP, ATF7IP2, ATG10, ATG101, ATG12, ATG13, ATG14, ATG16L1,
ATG16L2, ATG2A, ATG2B, ATG3, ATG4A, ATG4B, ATG4C, ATG4D, ATG5, ATG7, ATG9A, ATG9B, ATIC, ATL1, ATL2, ATL3, ATM, ATMIN, ATN1, ATOH1, ATOH8, ATOSA, ATOSB, ATOX1, ATP10A,
ATP10D, ATP11A, ATP11B, ATP11C, ATP12A, ATP13A1, ATP13A2, ATP13A3, ATP13A4, ATP13A5, ATP1A1, ATP1A2, ATP1A3, ATP1A4, ATP1B1, ATP1B2, ATP1B3, ATP23, ATP2A1, ATP2A2, ATP2A3, ATP2B1, ATP2B2, ATP2B4, ATP2C1,
ATP2C2, ATP4A, ATP4B, ATP5F1A, ATP5F1B, ATP5F1C, ATP5F1D, ATP5F1E, ATP5IF1, ATP5MC1, ATP5MC2, ATP5MC3, ATP5ME, ATP5MF, ATP5MF-PTCD1, ATP5MG, ATP5MJ, ATP5MK, ATP5PB, ATP5PD, ATP5PF, ATP5PO, ATP6AP1, ATP6AP1L, ATP6AP2,
ATP6V0A1, ATP6V0A2, ATP6V0A4, ATP6V0B, ATP6V0C, ATP6V0D1, ATP6V0E1, ATP6V0E2, ATP6V1A, ATP6V1B1, ATP6V1B2, ATP6V1C1, ATP6V1C2, ATP6V1D, ATP6V1E1, ATP6V1E2, ATP6V1F, ATP6V1G1, ATP6V1G2, ATP6V1G2-DDX39B, ATP6V1H, ATP7A, ATP7B, ATP8A1, ATP8A2,
ATP8B1, ATP8B2, ATP8B3, ATP8B4, ATP9A, ATP9B, ATPAF1, ATPAF2, ATPSCKMT, ATR, ATRAID, ATRIP, ATRN, ATRNL1, ATRX, ATXN1, ATXN10, ATXN1L, ATXN2, ATXN2L, ATXN3, ATXN3L, ATXN7, ATXN7L1, ATXN7L2,
ATXN7L3, ATXN7L3B, AUH, AUNIP, AUP1, AURKA, AURKAIP1, AURKB, AUTS2, AVEN, AVIL, AVL9, AVP, AVPI1, AVPR1A, AVPR1B, AVPR2, AXDND1, AXIN1, AXIN2, AXL, AZI2, AZIN1, AZIN2, AZU1,
B2M, B3GALNT1, B3GALNT2, B3GALT4, B3GALT5, B3GALT6, B3GAT1, B3GAT2, B3GAT3, B3GLCT, B3GNT2, B3GNT3, B3GNT4, B3GNT5, B3GNT7, B3GNT8, B3GNT9, B4GALNT1, B4GALNT2, B4GALNT3, B4GALNT4, B4GALT1, B4GALT2, B4GALT3, B4GALT4,
B4GALT5, B4GALT6, B4GALT7, B4GAT1, B9D1, B9D2, BAALC, BABAM1, BABAM2, BACE1, BACE2, BACH1, BACH2, BAD, BAG1, BAG2, BAG3, BAG4, BAG5, BAG6, BAHCC1, BAHD1, BAIAP2, BAIAP2L1, BAIAP2L2,
BAIAP3, BAK1, BAMBI, BANF1, BANF2, BANK1, BANP, BAP1, BAP18, BARD1, BARHL1, BARHL2, BARX1, BARX2, BASP1, BATF, BATF2, BATF3, BAX, BAZ1A, BAZ1B, BAZ2A, BAZ2B, BBC3, BBIP1,
BBLN, BBOF1, BBOX1, BBS1, BBS10, BBS12, BBS2, BBS4, BBS5, BBS7, BBS9, BBX, BCAM, BCAN, BCAP29, BCAP31, BCAR1, BCAR3, BCAS1, BCAS2, BCAS3, BCAS4, BCAT1, BCAT2, BCCIP,
BCDIN3D, BCKDHA, BCKDHB, BCKDK, BCL10, BCL11A, BCL11B, BCL2, BCL2A1, BCL2L1, BCL2L11, BCL2L12, BCL2L13, BCL2L14, BCL2L2, BCL3, BCL6, BCL6B, BCL7A, BCL7B, BCL7C, BCL9, BCL9L, BCLAF1, BCLAF3,
BCO1, BCO2, BCOR, BCORL1, BCR, BCS1L, BDH1, BDH2, BDKRB1, BDKRB2, BDNF, BDP1, BEAN1, BECN1, BEGAIN, BEND2, BEND3, BEND4, BEND5, BEND6, BEND7, BEST1, BEST2, BEST3, BET1,
BET1L, BEX1, BEX2, BEX3, BEX4, BFAR, BFSP1, BFSP2, BGLAP, BHLHA15, BHLHA9, BHLHE23, BHLHE40, BHLHE41, BHMT, BHMT2, BICC1, BICD1, BICD2, BICDL1, BICDL2, BICRA, BICRAL, BID, BIK,
BIN1, BIN2, BIN3, BIRC2, BIRC3, BIRC5, BIRC6, BIRC7, BIVM, BKGD, BLACE, BLCAP, BLK, BLM, BLMH, BLOC1S1, BLOC1S2, BLOC1S3, BLOC1S4, BLOC1S5, BLOC1S5-TXNDC5, BLOC1S6, BLTP1, BLTP2, BLTP3A,
BLTP3B, BLVRA, BLVRB, BLZF1, BMAL1, BMAL2, BMERB1, BMF, BMI1, BMP1, BMP2, BMP2K, BMP4, BMP5, BMP6, BMP7, BMP8A, BMP8B, BMPER, BMPR1A, BMPR1B, BMPR2, BMS1, BMX, BNC1,
BNC2, BNIP1, BNIP2, BNIP3, BNIP3L, BNIPL, BOC, BOD1, BOD1L1, BOK, BOLA1, BOLA2, BOLA3, BOLL, BOP1, BORA, BORCS5, BORCS7, BORCS7-ASMT, BORCS8, BPGM, BPHL, BPI, BPIFB1, BPIFB6,
BPNT1, BPNT2, BPTF, BRAF, BRAP, BRAT1, BRCA1, BRCA2, BRCC3, BRD1, BRD10, BRD2, BRD3, BRD3OS, BRD4, BRD7, BRD8, BRD9, BRF1, BRF2, BRI3, BRI3BP, BRICD5, BRINP1, BRINP2,
BRIP1, BRIX1, BRK1, BRME1, BRMS1, BRMS1L, BROX, BRPF1, BRPF3, BRSK1, BRSK2, BRWD1, BRWD3, BSCL2, BSDC1, BSG, BSN, BSPRY, BST1, BST2, BSX, BTAF1, BTBD1, BTBD10, BTBD16,
BTBD17, BTBD18, BTBD19, BTBD2, BTBD3, BTBD6, BTBD7, BTBD8, BTBD9, BTC, BTD, BTF3, BTF3L4, BTG1, BTG2, BTG3, BTG4, BTK, BTN2A1, BTN2A2, BTN3A1, BTN3A3, BTNL9, BTRC, BUB1,
BUB1B, BUB3, BUD13, BUD23, BUD31, BYSL, BZW1, BZW2, C10orf105, C10orf143, C10orf53, C10orf55, C10orf67, C10orf90, C11orf16, C11orf21, C11orf24, C11orf42, C11orf52, C11orf65, C11orf68, C11orf71, C11orf86, C11orf91, C11orf96,
C11orf97, C11orf98, C12orf42, C12orf43, C12orf56, C12orf57, C12orf60, C12orf76, C13orf42, C13orf46, C14orf119, C14orf132, C14orf180, C14orf39, C14orf93, C15orf40, C15orf61, C15orf62, C16orf46, C16orf54, C16orf86, C16orf89, C16orf90, C16orf95, C17orf100,
C17orf107, C17orf113, C17orf58, C17orf67, C17orf75, C18orf21, C18orf32, C18orf54, C19orf12, C19orf25, C19orf33, C19orf38, C19orf44, C19orf47, C19orf48P, C19orf53, C19orf67, C19orf73, C19orf81, C19orf84, C19orf85, C1D, C1GALT1, C1GALT1C1, C1GALT1C1L,
C1orf105, C1orf122, C1orf146, C1orf159, C1orf162, C1orf167, C1orf174, C1orf185, C1orf198, C1orf21, C1orf210, C1orf216, C1orf226, C1orf35, C1orf50, C1orf52, C1orf53, C1orf54, C1orf56, C1orf74, C1orf87, C1orf94, C1QBP, C1QL1, C1QL2,
C1QL3, C1QL4, C1QTNF1, C1QTNF12, C1QTNF4, C1QTNF5, C1QTNF6, C1QTNF8, C1QTNF9, C1R, C1RL, C1S, C2, C20orf141, C20orf144, C20orf173, C20orf204, C20orf96, C21orf58, C21orf91, C22orf23, C22orf39, C22orf46P, C2CD2, C2CD2L,
C2CD3, C2CD4A, C2CD4B, C2CD4C, C2CD5, C2orf15, C2orf42, C2orf68, C2orf69, C2orf76, C2orf78, C2orf81, C2orf92, C3, C3AR1, C3orf18, C3orf22, C3orf38, C3orf52, C3orf62, C3orf70, C3orf80, C3orf86P, C4B, C4BPA,
C4BPB, C4orf33, C4orf36, C4orf46, C4orf54, C5AR1, C5AR2, C5orf15, C5orf22, C5orf24, C5orf34, C5orf47, C5orf58, C5orf63, C5orf67, C6orf118, C6orf120, C6orf132, C6orf136, C6orf141, C6orf47, C6orf52, C6orf62, C6orf89, C7orf25,
C7orf57, C8G, C8orf33, C8orf34, C8orf44, C8orf48, C8orf58, C8orf76, C8orf82, C8orf88, C9, C9orf40, C9orf43, C9orf50, C9orf72, C9orf78, C9orf85, CA10, CA11, CA12, CA13, CA14, CA2, CA4, CA5B,
CA7, CA8, CA9, CAAP1, CAB39, CAB39L, CABCOCO1, CABIN1, CABLES1, CABLES2, CABP1, CABP2, CABP4, CABP5, CABP7, CABYR, CACFD1, CACHD1, CACNA1A, CACNA1B, CACNA1C, CACNA1D, CACNA1E, CACNA1F, CACNA1G,
CACNA1H, CACNA1I, CACNA2D1, CACNA2D2, CACNA2D3, CACNA2D4, CACNB1, CACNB2, CACNB3, CACNB4, CACNG2, CACNG5, CACNG6, CACNG7, CACNG8, CACTIN, CACUL1, CACYBP, CAD, CADM1, CADM2, CADM4, CADPS, CAGE1, CALB1,
CALB2, CALCA, CALCB, CALCOCO1, CALCOCO2, CALCR, CALCRL, CALD1, CALHM1, CALHM2, CALHM3, CALHM6, CALM1, CALM2, CALM3, CALML4, CALML5, CALN1, CALR, CALR3, CALU, CALY, CAMK1, CAMK1D, CAMK2A,
CAMK2B, CAMK2D, CAMK2G, CAMK2N1, CAMK2N2, CAMK4, CAMKK1, CAMKK2, CAMKMT, CAMLG, CAMP, CAMSAP1, CAMSAP2, CAMSAP3, CAMTA1, CAMTA2, CAND1, CAND2, CANT1, CANX, CAP1, CAP2, CAPG, CAPN1, CAPN10,
CAPN12, CAPN14, CAPN15, CAPN2, CAPN5, CAPN6, CAPN7, CAPNS1, CAPRIN1, CAPRIN2, CAPS, CAPS2, CAPZA1, CAPZA2, CAPZB, CARD10, CARD11, CARD14, CARD16, CARD19, CARD6, CARD8, CARD9, CARF, CARHSP1,
CARINH, CARM1, CARMIL1, CARMIL2, CARMIL3, CARNMT1, CARNS1, CARS1, CARS2, CARTPT, CASC3, CASD1, CASK, CASKIN1, CASKIN2, CASP1, CASP10, CASP14, CASP2, CASP3, CASP4, CASP6, CASP7, CASP8, CASP9,
CASQ2, CASR, CASS4, CAST, CASTOR1, CASTOR2, CASTOR3P, CASZ1, CAT, CATIP, CATSPER1, CATSPER2, CATSPERD, CATSPERE, CATSPERG, CATSPERQ, CATSPERZ, CAV1, CAV2, CAV3, CAVIN1, CAVIN3, CBARP, CBFA2T2, CBFA2T3,
CBFB, CBL, CBLB, CBLL1, CBLN1, CBLN2, CBLN3, CBLN4, CBR1, CBR4, CBX1, CBX2, CBX3, CBX4, CBX5, CBX6, CBX7, CBX8, CBY1, CC2D1A, CC2D1B, CC2D2A, CC2D2B, CCAR1, CCAR2,
CCBE1, CCDC102A, CCDC102B, CCDC106, CCDC107, CCDC110, CCDC112, CCDC116, CCDC117, CCDC12, CCDC120, CCDC121, CCDC122, CCDC124, CCDC125, CCDC126, CCDC127, CCDC13, CCDC134, CCDC136, CCDC137, CCDC138, CCDC14, CCDC141, CCDC142,
CCDC144A, CCDC144NL, CCDC146, CCDC148, CCDC149, CCDC15, CCDC150, CCDC154, CCDC157, CCDC159, CCDC160, CCDC163, CCDC166, CCDC167, CCDC169, CCDC17, CCDC170, CCDC171, CCDC174, CCDC175, CCDC178, CCDC18, CCDC181, CCDC183, CCDC184,
CCDC185, CCDC186, CCDC187, CCDC188, CCDC191, CCDC192, CCDC194, CCDC196, CCDC198, CCDC200, CCDC22, CCDC24, CCDC25, CCDC28A, CCDC28A-AS1, CCDC28B, CCDC3, CCDC30, CCDC32, CCDC33, CCDC34, CCDC38, CCDC39, CCDC40, CCDC42,
CCDC43, CCDC47, CCDC51, CCDC57, CCDC59, CCDC6, CCDC61, CCDC62, CCDC63, CCDC66, CCDC68, CCDC69, CCDC7, CCDC71, CCDC71L, CCDC74A, CCDC74B, CCDC77, CCDC78, CCDC8, CCDC80, CCDC81, CCDC82, CCDC83, CCDC85A,
CCDC85C, CCDC86, CCDC87, CCDC88A, CCDC88B, CCDC88C, CCDC89, CCDC9, CCDC90B, CCDC91, CCDC92, CCDC93, CCDC97, CCDC9B, CCER1, CCER2, CCHCR1, CCK, CCKBR, CCL19, CCL2, CCL28, CCL3, CCL3L1, CCL5,
CCM2, CCM2L, CCN1, CCN2, CCN3, CCN4, CCN5, CCN6, CCNA1, CCNA2, CCNB1, CCNB1IP1, CCNB2, CCNB3, CCNC, CCND1, CCND2, CCND3, CCNDBP1, CCNE1, CCNE2, CCNF, CCNG1, CCNG2, CCNH,
CCNI, CCNI2, CCNJ, CCNJL, CCNK, CCNL1, CCNL2, CCNO, CCNP, CCNQ, CCNT1, CCNT2, CCNY, CCNYL1, CCP110, CCPG1, CCR1, CCR10, CCR3, CCR5, CCR7, CCRL2, CCS, CCSAP, CCSER1,
CCSER2, CCT2, CCT3, CCT4, CCT5, CCT6A, CCT6B, CCT7, CCT8, CCZ1, CCZ1B, CD101, CD109, CD151, CD163L1, CD164, CD180, CD19, CD1C, CD200, CD200R1L, CD22, CD24, CD244, CD247,
CD27, CD274, CD276, CD2AP, CD2BP2, CD300A, CD300C, CD300E, CD300LB, CD300LG, CD302, CD320, CD33, CD37, CD4, CD40, CD44, CD46, CD47, CD48, CD5, CD53, CD55, CD58, CD59,
CD6, CD63, CD68, CD69, CD7, CD70, CD72, CD80, CD81, CD82, CD83, CD84, CD86, CD8A, CD9, CD99, CD99L2, CDA, CDADC1, CDAN1, CDC123, CDC14A, CDC14B, CDC16, CDC20,
CDC20B, CDC23, CDC25A, CDC25B, CDC25C, CDC26, CDC27, CDC34, CDC37, CDC37L1, CDC40, CDC42, CDC42BPA, CDC42BPB, CDC42BPG, CDC42EP1, CDC42EP2, CDC42EP3, CDC42EP4, CDC42EP5, CDC42SE1, CDC42SE2, CDC45, CDC50A, CDC50B,
CDC5L, CDC6, CDC7, CDC73, CDCA2, CDCA3, CDCA4, CDCA5, CDCA7, CDCA7L, CDCA8, CDCP1, CDCP2, CDH1, CDH10, CDH11, CDH15, CDH16, CDH18, CDH2, CDH22, CDH23, CDH24, CDH3, CDH4,
CDH5, CDH6, CDH8, CDHR1, CDHR2, CDHR3, CDHR4, CDHR5, CDIN1, CDIP1, CDIPT, CDK1, CDK10, CDK11A, CDK11B, CDK12, CDK13, CDK14, CDK16, CDK17, CDK18, CDK19, CDK2, CDK20, CDK2AP1,
CDK2AP2, CDK3, CDK4, CDK5, CDK5R1, CDK5R2, CDK5RAP1, CDK5RAP2, CDK5RAP3, CDK6, CDK7, CDK8, CDK9, CDKAL1, CDKL1, CDKL2, CDKL3, CDKL4, CDKL5, CDKN1A, CDKN1B, CDKN1C, CDKN2A, CDKN2AIP, CDKN2B,
CDKN2C, CDKN2D, CDKN3, CDNF, CDO1, CDON, CDPF1, CDR2, CDR2L, CDS1, CDS2, CDT1, CDV3, CDX1, CDX2, CDYL, CDYL2, CEACAM1, CEACAM16, CEACAM19, CEACAM21, CEACAM7, CEBPA, CEBPB, CEBPD,
CEBPE, CEBPG, CEBPZ, CEBPZOS, CECR2, CEL, CELA2A, CELA3B, CELF1, CELF2, CELF3, CELF4, CELF5, CELF6, CELSR1, CELSR2, CELSR3, CEMIP, CEMIP2, CEMP1, CENATAC, CEND1, CENPA, CENPB, CENPBD1P,
CENPC, CENPE, CENPF, CENPH, CENPI, CENPK, CENPL, CENPM, CENPN, CENPO, CENPP, CENPQ, CENPS, CENPS-CORT, CENPT, CENPU, CENPV, CENPW, CENPX, CEP104, CEP112, CEP120, CEP126, CEP128, CEP131,
CEP135, CEP15, CEP152, CEP162, CEP164, CEP170, CEP170B, CEP19, CEP192, CEP20, CEP250, CEP290, CEP295, CEP295NL, CEP350, CEP41, CEP43, CEP44, CEP55, CEP57, CEP57L1, CEP63, CEP68, CEP70, CEP72,
CEP76, CEP78, CEP83, CEP85, CEP85L, CEP89, CEP95, CEP97, CEPT1, CERCAM, CERK, CERKL, CERS1, CERS2, CERS3, CERS4, CERS5, CERS6, CERT1, CES2, CES3, CES4A, CES5A, CETN1, CETN2,
CETN3, CETP, CFAP100, CFAP119, CFAP144, CFAP157, CFAP161, CFAP184, CFAP20, CFAP206, CFAP20DC, CFAP210, CFAP221, CFAP251, CFAP263, CFAP276, CFAP298, CFAP298-TCP10L, CFAP300, CFAP36, CFAP410, CFAP418, CFAP43, CFAP44, CFAP45,
CFAP46, CFAP52, CFAP53, CFAP54, CFAP57, CFAP58, CFAP61, CFAP65, CFAP68, CFAP69, CFAP70, CFAP73, CFAP74, CFAP77, CFAP90, CFAP91, CFAP96, CFAP97, CFAP97D2, CFAP99, CFB, CFD, CFDP1, CFL1, CFL2,
CFLAR, CFP, CFTR, CGA, CGAS, CGB2, CGB7, CGGBP1, CGN, CGNL1, CGRRF1, CH25H, CHAC1, CHAC2, CHAD, CHADL, CHAF1A, CHAF1B, CHAMP1, CHAT, CHCHD1, CHCHD10, CHCHD2, CHCHD3, CHCHD4,
CHCHD5, CHCHD6, CHCHD7, CHCT1, CHD1, CHD1L, CHD2, CHD3, CHD4, CHD5, CHD6, CHD7, CHD8, CHD9, CHDH, CHEK1, CHEK2, CHERP, CHFR, CHGA, CHGB, CHI3L1, CHI3L2, CHIC1, CHIC2,
CHID1, CHIT1, CHKA, CHKB, CHKB-CPT1B, CHL1, CHLSN, CHM, CHML, CHMP1A, CHMP1B, CHMP2A, CHMP2B, CHMP3, CHMP4A, CHMP4B, CHMP4C, CHMP5, CHMP6, CHMP7, CHN1, CHN2, CHODL, CHORDC1, CHP1,
CHP2, CHPF, CHPF2, CHPT1, CHRAC1, CHRD, CHRDL2, CHRM1, CHRM2, CHRM3, CHRNA1, CHRNA2, CHRNA3, CHRNA4, CHRNA5, CHRNA6, CHRNA7, CHRNA9, CHRNB1, CHRNB3, CHRNB4, CHRND, CHRNE, CHRNG, CHST1,
CHST10, CHST11, CHST12, CHST13, CHST14, CHST15, CHST3, CHST5, CHST6, CHST7, CHST8, CHSY1, CHSY3, CHTF18, CHTF8, CHTOP, CHUK, CHURC1, CHURC1-FNTB, CIAO1, CIAO2A, CIAO2B, CIAO3, CIAPIN1, CIART,
CIB1, CIB2, CIB4, CIBAR1, CIBAR2, CIC, CIDEA, CIDEB, CIDEC, CIITA, CILK1, CILP, CILP2, CIMAP1A, CIMAP1B, CIMAP1C, CIMAP1D, CIMAP2, CIMAP3, CIMIP1, CIMIP2B, CIMIP2C, CIMIP5, CIMIP6, CINP,
CIP2A, CIPC, CIRBP, CIROZ, CIRSR, CISD1, CISD2, CISD3, CISH, CIT, CITED1, CITED2, CITED4, CIZ1, CKAP2, CKAP2L, CKAP4, CKAP5, CKB, CKLF, CKLF-CMTM1, CKM, CKMT2, CKS1B, CKS2,
CLASP1, CLASP2, CLASRP, CLBA1, CLCC1, CLCF1, CLCN1, CLCN2, CLCN3, CLCN4, CLCN5, CLCN6, CLCN7, CLCNKA, CLCNKB, CLDN1, CLDN11, CLDN12, CLDN14, CLDN15, CLDN16, CLDN18, CLDN19, CLDN23, CLDN3,
CLDN4, CLDN5, CLDN6, CLDN7, CLDN9, CLDND1, CLDND2, CLEC12A, CLEC16A, CLEC1A, CLEC20A, CLEC2B, CLEC2D, CLEC2L, CLEC3B, CLEC4A, CLEC4C, CLEC4M, CLEC9A, CLECL1, CLGN, CLHC1, CLIC1, CLIC3, CLIC4,
CLIC5, CLINT1, CLIP1, CLIP2, CLIP3, CLIP4, CLK1, CLK2, CLK3, CLK4, CLMB, CLMN, CLMP, CLN3, CLN5, CLN6, CLN8, CLNS1A, CLOCK, CLP1, CLPB, CLPP, CLPSL1, CLPSL2, CLPTM1,
CLPTM1L, CLPX, CLSPN, CLSTN1, CLSTN3, CLTA, CLTB, CLTC, CLTCL1, CLU, CLUH, CLUL1, CLVS2, CLXN, CLYBL, CMAS, CMBL, CMC1, CMC2, CMC4, CMIP, CMKLR2, CMPK1, CMPK2, CMSS1,
CMTM1, CMTM2, CMTM3, CMTM4, CMTM5, CMTM6, CMTM7, CMTM8, CMTR1, CMTR2, CMYA5, CNBD2, CNBP, CNDP1, CNDP2, CNEP1R1, CNGA1, CNGA3, CNGA4, CNGB1, CNIH1, CNIH2, CNIH3, CNIH4, CNKSR1,
CNKSR2, CNKSR3, CNN1, CNN2, CNN3, CNNM1, CNNM2, CNNM3, CNNM4, CNOT1, CNOT10, CNOT11, CNOT12, CNOT2, CNOT3, CNOT4, CNOT6, CNOT6L, CNOT7, CNOT8, CNOT9, CNP, CNPPD1, CNPY2, CNPY3,
CNPY4, CNR1, CNRIP1, CNST, CNTD1, CNTLN, CNTN1, CNTN2, CNTN4, CNTNAP1, CNTNAP2, CNTNAP3, CNTNAP5, CNTRL, CNTROB, COA1, COA3, COA4, COA5, COA6, COA7, COA8, COASY, COBL, COBLL1,
COCH, COG1, COG2, COG3, COG4, COG5, COG6, COG7, COG8, COIL, COL11A1, COL11A2, COL12A1, COL13A1, COL14A1, COL15A1, COL16A1, COL17A1, COL18A1, COL19A1, COL1A1, COL1A2, COL20A1, COL22A1, COL23A1,
COL24A1, COL25A1, COL26A1, COL27A1, COL28A1, COL2A1, COL3A1, COL4A1, COL4A2, COL4A3, COL4A4, COL4A5, COL4A6, COL5A1, COL5A2, COL5A3, COL6A1, COL6A2, COL6A3, COL7A1, COL8A1, COL8A2, COL9A2, COL9A3, COLEC11,
COLEC12, COLGALT1, COLGALT2, COLQ, COMMD1, COMMD10, COMMD2, COMMD3, COMMD3-BMI1, COMMD4, COMMD5, COMMD6, COMMD7, COMMD8, COMMD9, COMP, COMT, COMTD1, COP1, COPA, COPB1, COPB2, COPE, COPG1, COPG2,
COPRS, COPS2, COPS3, COPS4, COPS5, COPS6, COPS7A, COPS7B, COPS8, COPS9, COPZ1, COPZ2, COQ10A, COQ10B, COQ2, COQ3, COQ4, COQ5, COQ6, COQ7, COQ8A, COQ8B, COQ9, CORIN, CORO1A,
CORO1B, CORO1C, CORO2A, CORO2B, CORO6, CORO7, CORO7-PAM16, CORT, COTL1, COX10, COX11, COX14, COX15, COX16, COX17, COX18, COX19, COX20, COX4I1, COX4I2, COX5A, COX5B, COX6A1, COX6A2, COX6B1,
COX6B2, COX6C, COX7A1, COX7A2, COX7A2L, COX7B, COX7C, COX8A, COX8C, COXFA4, COXFA4L3, CP, CPA1, CPA3, CPA4, CPA5, CPAMD8, CPAP, CPB1, CPD, CPE, CPEB1, CPEB2, CPEB3, CPEB4,
CPED1, CPLANE1, CPLANE2, CPLX1, CPLX2, CPLX3, CPM, CPN1, CPN2, CPNE1, CPNE2, CPNE3, CPNE4, CPNE5, CPNE6, CPNE7, CPNE8, CPOX, CPPED1, CPQ, CPS1, CPSF1, CPSF2, CPSF3, CPSF4,
CPSF4L, CPSF6, CPSF7, CPT1A, CPT1B, CPT1C, CPT2, CPTP, CPVL, CPXCR1, CPXM1, CPXM2, CPZ, CR1, CR2, CRABP1, CRABP2, CRACD, CRACDL, CRACR2A, CRACR2B, CRADD, CRAMP1, CRAT, CRB1,
CRB2, CRB3, CRBN, CRCP, CREB1, CREB3, CREB3L1, CREB3L2, CREB3L4, CREB5, CREBBP, CREBL2, CREBRF, CREBZF, CREG1, CREG2, CRELD1, CRELD2, CREM, CRHR1, CRHR2, CRIM1, CRIP1, CRIP2, CRIP3,
CRIPAK, CRIPT, CRIPTO, CRISP1, CRISP2, CRISPLD1, CRISPLD2, CRK, CRKL, CRLF1, CRLF3, CRLS1, CRMP1, CRNKL1, CROCC, CROCC2, CROT, CRPPA, CRTAC1, CRTAP, CRTC1, CRTC2, CRTC3, CRY1, CRY2,
CRYAB, CRYBA4, CRYBB2, CRYBG1, CRYBG2, CRYBG3, CRYGD, CRYGN, CRYGS, CRYL1, CRYM, CRYZ, CRYZL1, CS, CSAD, CSAG1, CSDC2, CSDE1, CSE1L, CSF1, CSF1R, CSF2RA, CSF2RB, CSF3R, CSGALNACT1,
CSGALNACT2, CSHL1, CSK, CSKMT, CSMD1, CSMD2, CSMD3, CSNK1A1, CSNK1D, CSNK1E, CSNK1G1, CSNK1G2, CSNK1G3, CSNK2A1, CSNK2A2, CSNK2B, CSPG4, CSPG5, CSPP1, CSRNP1, CSRNP2, CSRP1, CSRP2, CST3, CST6,
CST9, CSTA, CSTB, CSTF1, CSTF2, CSTF2T, CSTF3, CSTPP1, CT45A1, CT45A10, CT62, CT83, CTBP1, CTBP2, CTBS, CTC1, CTCF, CTCFL, CTDNEP1, CTDP1, CTDSP1, CTDSP2, CTDSPL, CTDSPL2, CTF1

Transcription factor: INTS11 (integrator complex subunit 11)
